# ocular hypotension

Organism: Homo sapiens
Source: Harmonizome dataset DISEASES Text-mining Gene-Disease Association Evidence Scores
Set type: disease
Association: gene-disease associations from automated text-mining of biomedical literature
Measurement: association by text-mining

Genes (18):
PTGDS, RPIA, GALK2, ADRA2A, PRB3, CNR1, NPPC, SLC6A1, ADORA1, TRIM37, FGD1, PTGER4, SAG, CRH, ADORA2A, KNG1, BCHE, ACE
